GO term: 9-cis-retinoic acid biosynthetic process
Species: Gallus gallus
Database: Gene Ontology annotations
Description: The chemical reactions and pathways resulting in the formation of 9-cis-retinoic acid, a metabolically active vitamin A derivative.
Identifier: GO:0042904
Synonyms: 9-cis-retinoic acid anabolism; 9-cis-retinoic acid biosynthesis; 9-cis-retinoic acid formation; 9-cis-retinoic acid synthesis
Parent terms: is a retinoic acid biosynthetic process; is a 9-cis-retinoic acid metabolic process
Aspect: biological process
Evidence codes: IBA biological aspect of ancestor; IEA electronic annotation

Genes annotated directly (4):
- ALDH1A3 (aldehyde dehydrogenase 1 family member A3): involved in, IBA
- ALDH1A1 (aldehyde dehydrogenase 1 family member A1): involved in, IBA
- ALDH1A2 (aldehyde dehydrogenase 1 family member A2): involved in, IBA
- LOC121106449 (dehydrogenase/reductase SDR family member 9-like): involved in, IBA; IEA
